DAAM2 (Homo sapiens): relations recorded in curated interaction databases

DAAM2 interacts with ACVR2A (IntAct/BioGRID) [PMID 28514442]; AGR2 (BioGRID) [PMID 30575818]; CD320 (IntAct/BioGRID) [PMID 28514442]; CUL5 (BioGRID) [PMID 31253590]; EHHADH (BioGRID) [PMID 32296183]; EXOSC5 (BioGRID) [PMID 32296183]; HGS (BioGRID) [PMID 32296183]; KCNIP1 (BioGRID) [PMID 32296183]; KRT40 (BioGRID) [PMID 25416956]; KRTAP10-1 (BioGRID) [PMID 25416956]; KRTAP10-3 (BioGRID) [PMID 25416956]; KRTAP10-7 (BioGRID) [PMID 25416956]; KRTAP10-8 (BioGRID) [PMID 25416956]; LGR4 (IntAct/BioGRID) [PMID 28514442, 33961781]; MDFI (BioGRID) [PMID 25416956]; MDM2 (IntAct) [PMID 20195357]; NFATC2IP (BioGRID) [PMID 33961781]; PRAME (IntAct/BioGRID) [PMID 28514442]; RBMY1A1 (BioGRID) [PMID 25416956]; RBMY1F (BioGRID) [PMID 25416956]; RBMY1J (BioGRID) [PMID 25416956]; REL (BioGRID) [PMID 25416956]; RHOC (IntAct/BioGRID) [PMID 28514442, 33961781]; SCGB2A1 (IntAct/BioGRID) [PMID 28514442, 33961781]; SPG11 (IntAct).
DAAM2 interacts with TH (BioGRID) [PMID 32296183]; TIAM1 (IntAct) [PMID 35914814]; TTC3 (IntAct) [PMID 35914814]; TUBA8 (BioGRID) [PMID 32296183]; UBB (BioGRID) [PMID 33961781]; UBE2V2 (BioGRID) [PMID 16786304].